# Foot-and-Mouth Disease

Organism: Homo sapiens
Source: DisGeNET, all sources
Class: Disease or Syndrome

Score below 0.1, mostly text-mined (56):
FLNA, FSHMD1A, SAT1, SAT2, IFNG, IL15, ITGAV, JMJD6, AKT1, ANXA13, APCS, ATF4, DDX1, DHODH, EEF1G, EGR1, EIF2S1, EIF4G1, ERN1, FANCG, HLA-B, IL2, ITGA5, ITGB6, ITIH4,
RPSA, SH2D1A, NME1, POLA1, PPIA, EIF2AK2, RPL13, CCL20, SEA, ST3GAL4, SEC62, VIM, VTN, BECN1, ATG12, EIF2AK3, ATG5, G3BP2, G3BP1, DCTN3, CARD8, IL23A, DDX56, IL21, NOD2,
DHX58, NLRP3, STING1, MIR203A, MIR1307, ERVW-4

UMLS: C0016514
